Organism: Arabidopsis thaliana
Source: AGRIS AtRegNet (part 3 of 4)

DAP-seq targets, PMID 27203113, continued:
AT4G19460, AT4G19580, AT4G19610, AT4G19720, AT4G19730, AT4G19750, AT4G19760, AT4G19770, AT4G19800, AT4G19820, AT4G19830, AT4G19890, AT4G19900, AT4G19980, AT4G20040, AT4G20080, AT4G20190, AT4G20210, AT4G20230, AT4G20250, AT4G20290, AT4G20310, AT4G20325, AT4G20362, AT4G20390,
AT4G20730, AT4G20760, AT4G20820, AT4G20830, AT4G20840, AT4G20860, AT4G20880, AT4G21140, AT4G21192, AT4G21213, AT4G21323, AT4G21366, AT4G21437, AT4G21570, AT4G21620, AT4G21660, AT4G21720, AT4G21740, AT4G21780, AT4G21820, AT4G21890, AT4G21902, AT4G21903, AT4G21926, AT4G22020,
AT4G22030, AT4G22066, AT4G22090, AT4G22160, AT4G22190, AT4G22240, AT4G22250, AT4G22265, AT4G22290, AT4G22320, AT4G22360, AT4G22380, AT4G22470, AT4G22485, AT4G22490, AT4G22505, AT4G22530, AT4G22560, AT4G22580, AT4G22592, AT4G22620, AT4G22640, AT4G22650, AT4G22760, AT4G22770,
AT4G22810, AT4G22820, AT4G22830, AT4G23030, AT4G23040, AT4G23050, AT4G23080, AT4G23090, AT4G23330, AT4G23420, AT4G23490, AT4G23493, AT4G23500, AT4G23520, AT4G23530, AT4G23540, AT4G23730, AT4G23740, AT4G23820, AT4G23930, AT4G24050, AT4G24060, AT4G24070, AT4G24090, AT4G24100,
AT4G24110, AT4G24130, AT4G24140, AT4G24160, AT4G24170, AT4G24310, AT4G24320, AT4G24530, AT4G24610, AT4G24760, AT4G24780, AT4G24805, AT4G24820, AT4G24830, AT4G24840, AT4G24860, AT4G24970, AT4G24977, AT4G25020, AT4G25030, AT4G25070, AT4G25170, AT4G25225, AT4G25320, AT4G25390,
AT4G25410, AT4G25585, AT4G25620, AT4G25660, AT4G25710, AT4G25730, AT4G25835, AT4G25845, AT4G26005, AT4G26030, AT4G26055, AT4G26120, AT4G26170, AT4G26180, AT4G26370, AT4G26400, AT4G26450, AT4G26480, AT4G26540, AT4G26550, AT4G26670, AT4G26675, AT4G26820, AT4G26830, AT4G26860,
AT4G26980, AT4G27020, AT4G27050, AT4G27052, AT4G27220, AT4G27240, AT4G27250, AT4G27270, AT4G27280, AT4G27350, AT4G27435, AT4G27510, AT4G27560, AT4G27585, AT4G27657, AT4G27720, AT4G27790, AT4G27810, AT4G27840, AT4G27850, AT4G27875, AT4G27880, AT4G28020, AT4G28080, AT4G28100,
AT4G28140, AT4G28180, AT4G28230, AT4G28240, AT4G28260, AT4G28330, AT4G28340, AT4G28350, AT4G28380, AT4G28405, AT4G28410, AT4G28430, AT4G28460, AT4G28550, AT4G28570, AT4G28650, AT4G28670, AT4G28790, AT4G28800, AT4G28811, AT4G28890, AT4G28920, AT4G28930, AT4G28990, AT4G29000,
AT4G29020, AT4G29030, AT4G29090, AT4G29100, AT4G29110, AT4G29120, AT4G29240, AT4G29250, AT4G29310, AT4G29360, AT4G29400, AT4G29410, AT4G29440, AT4G29490, AT4G29590, AT4G29600, AT4G29610, AT4G29620, AT4G29630, AT4G29640, AT4G29650, AT4G29690, AT4G29735, AT4G29780, AT4G29850,
AT4G29905, AT4G30040, AT4G30072, AT4G30090, AT4G30097, AT4G30150, AT4G30230, AT4G30250, AT4G30260, AT4G30310, AT4G30370, AT4G30390, AT4G30450, AT4G30460, AT4G30650, AT4G30780, AT4G30830, AT4G30940, AT4G30993, AT4G31000, AT4G31010, AT4G31020, AT4G31136, AT4G31170, AT4G31250,
AT4G31340, AT4G31360, AT4G31430, AT4G31441, AT4G31460, AT4G31470, AT4G31630, AT4G31640, AT4G31760, AT4G31805, AT4G31830, AT4G31875, AT4G31880, AT4G31890, AT4G31980, AT4G32020, AT4G32030, AT4G32060, AT4G32090, AT4G32105, AT4G32140, AT4G32190, AT4G32220, AT4G32290, AT4G32330,
AT4G32340, AT4G32378, AT4G32390, AT4G32460, AT4G32480, AT4G32530, AT4G32605, AT4G32640, AT4G32700, AT4G32780, AT4G32800, AT4G32860, AT4G32920, AT4G33040, AT4G33060, AT4G33070, AT4G33150, AT4G33160, AT4G33180, AT4G33310, AT4G33440, AT4G33467, AT4G33550, AT4G33660, AT4G33666,
AT4G33730, AT4G33760, AT4G33870, AT4G33905, AT4G33920, AT4G33940, AT4G33945, AT4G33960, AT4G33970, AT4G33985, AT4G34090, AT4G34170, AT4G34180, AT4G34215, AT4G34265, AT4G34280, AT4G34290, AT4G34310, AT4G34415, AT4G34450, AT4G34480, AT4G34500, AT4G34540, AT4G34560, AT4G34588,
AT4G34600, AT4G34630, AT4G34670, AT4G34750, AT4G34760, AT4G34910, AT4G34950, AT4G34960, AT4G34975, AT4G35025, AT4G35070, AT4G35140, AT4G35150, AT4G35240, AT4G35320, AT4G35380, AT4G35400, AT4G35510, AT4G35540, AT4G35610, AT4G35655, AT4G35710, AT4G35730, AT4G35750, AT4G35850,
AT4G35910, AT4G35940, AT4G35985, AT4G36010, AT4G36032, AT4G36090, AT4G36180, AT4G36195, AT4G36210, AT4G36230, AT4G36270, AT4G36420, AT4G36510, AT4G36520, AT4G36580, AT4G36610, AT4G36660, AT4G36680, AT4G36750, AT4G36808, AT4G36840, AT4G36850, AT4G36925, AT4G36970, AT4G36988,
AT4G37210, AT4G37250, AT4G37280, AT4G37380, AT4G37420, AT4G37432, AT4G37440, AT4G37445, AT4G37483, AT4G37550, AT4G37660, AT4G37690, AT4G37895, AT4G37900, AT4G37920, AT4G38020, AT4G38030, AT4G38040, AT4G38080, AT4G38090, AT4G38120, AT4G38140, AT4G38150, AT4G38200, AT4G38215,
AT4G38225, AT4G38250, AT4G38260, AT4G38340, AT4G38350, AT4G38401, AT4G38410, AT4G38552, AT4G38640, AT4G38660, AT4G38700, AT4G38710, AT4G38760, AT4G38810, AT4G38900, AT4G38950, AT4G39040, AT4G39050, AT4G39170, AT4G39200, AT4G39240, AT4G39345, AT4G39360, AT4G39404, AT4G39520,
AT4G39530, AT4G39550, AT4G39560, AT4G39570, AT4G39580, AT4G39600, AT4G39672, AT4G39700, AT4G39753, AT4G39760, AT4G39790, AT4G39795, AT4G39810, AT4G39820, AT4G39830, AT4G39838, AT4G39860, AT4G39880, AT4G39900, AT4G39952, AT4G39955, AT4G39970, AT4G40000, AT4G40042, AT4G40050,
AT4G40065, AT4G40070, AT4G40080, AT5G01010, AT5G01020, AT5G01030, AT5G01090, AT5G01110, AT5G01160, AT5G01170, AT5G01175, AT5G01200, AT5G01210, AT5G01215, AT5G01225, AT5G01230, AT5G01250, AT5G01280, AT5G01320, AT5G01350, AT5G01380, AT5G01420, AT5G01595, AT5G01650, AT5G01670,
AT5G01710, AT5G01712, AT5G01720, AT5G01732, AT5G01740, AT5G01780, AT5G01790, AT5G01849, AT5G01880, AT5G01881, AT5G01890, AT5G01910, AT5G01970, AT5G01980, AT5G01990, AT5G02050, AT5G02090, AT5G02140, AT5G02160, AT5G02180, AT5G02220, AT5G02240, AT5G02330, AT5G02430, AT5G02435,
AT5G02450, AT5G02460, AT5G02530, AT5G02550, AT5G02570, AT5G02590, AT5G02640, AT5G02710, AT5G02740, AT5G02760, AT5G02830, AT5G02850, AT5G02870, AT5G02890, AT5G02950, AT5G02970, AT5G02990, AT5G03030, AT5G03060, AT5G03100, AT5G03110, AT5G03130, AT5G03140, AT5G03230, AT5G03380,
AT5G03390, AT5G03430, AT5G03435, AT5G03460, AT5G03560, AT5G03590, AT5G03600, AT5G03610, AT5G03660, AT5G03700, AT5G03795, AT5G03820, AT5G03890, AT5G03930, AT5G04000, AT5G04160, AT5G04170, AT5G04235, AT5G04250, AT5G04310, AT5G04390, AT5G04420, AT5G04480, AT5G04550, AT5G04600,
AT5G04610, AT5G04670, AT5G04680, AT5G04690, AT5G04710, AT5G04800, AT5G04810, AT5G04880, AT5G04910, AT5G04960, AT5G04970, AT5G05025, AT5G05050, AT5G05090, AT5G05140, AT5G05190, AT5G05230, AT5G05250, AT5G05300, AT5G05320, AT5G05330, AT5G05370, AT5G05450, AT5G05550, AT5G05570,
AT5G05750, AT5G05790, AT5G05795, AT5G05820, AT5G05830, AT5G05965, AT5G06050, AT5G06060, AT5G06130, AT5G06165, AT5G06180, AT5G06210, AT5G06260, AT5G06270, AT5G06280, AT5G06360, AT5G06380, AT5G06440, AT5G06490, AT5G06540, AT5G06560, AT5G06570, AT5G06590, AT5G06670, AT5G06700,
AT5G06805, AT5G07020, AT5G07030, AT5G07140, AT5G07315, AT5G07330, AT5G07490, AT5G07570, AT5G07572, AT5G07650, AT5G07710, AT5G07730, AT5G07740, AT5G07760, AT5G07870, AT5G07900, AT5G07950, AT5G07960, AT5G08050, AT5G08060, AT5G08090, AT5G08200, AT5G08240, AT5G08270, AT5G08300,
AT5G08305, AT5G08320, AT5G08360, AT5G08390, AT5G08400, AT5G08420, AT5G08450, AT5G08500, AT5G08510, AT5G08520, AT5G08535, AT5G08540, AT5G08580, AT5G08650, AT5G08670, AT5G08690, AT5G08720, AT5G08780, AT5G09210, AT5G09390, AT5G09430, AT5G09445, AT5G09540, AT5G09560, AT5G09620,
AT5G09760, AT5G09800, AT5G09820, AT5G09850, AT5G09880, AT5G09975, AT5G09976, AT5G10010, AT5G10020, AT5G10040, AT5G10060, AT5G10110, AT5G10120, AT5G10130, AT5G10150, AT5G10340, AT5G10350, AT5G10410, AT5G10570, AT5G10630, AT5G10690, AT5G10700, AT5G10750, AT5G10760, AT5G10770,
AT5G10830, AT5G10900, AT5G10920, AT5G10946, AT5G10990, AT5G11000, AT5G11027, AT5G11070, AT5G11090, AT5G11230, AT5G11310, AT5G11350, AT5G11416, AT5G11420, AT5G11425, AT5G11460, AT5G11550, AT5G11570, AT5G11580, AT5G11600, AT5G11620, AT5G11650, AT5G11700, AT5G11720, AT5G11770,
AT5G11840, AT5G11850, AT5G11880, AT5G11900, AT5G11930, AT5G11940, AT5G11960, AT5G11970, AT5G11990, AT5G12000, AT5G12010, AT5G12050, AT5G12100, AT5G12150, AT5G12270, AT5G12460, AT5G12850, AT5G12930, AT5G12940, AT5G12950, AT5G13030, AT5G13070, AT5G13090, AT5G13100, AT5G13140,
AT5G13200, AT5G13210, AT5G13260, AT5G13310, AT5G13340, AT5G13360, AT5G13470, AT5G13520, AT5G13560, AT5G13590, AT5G13655, AT5G13720, AT5G13760, AT5G13810, AT5G13830, AT5G13890, AT5G13920, AT5G14011, AT5G14030, AT5G14050, AT5G14090, AT5G14105, AT5G14110, AT5G14130, AT5G14230,
AT5G14240, AT5G14280, AT5G14330, AT5G14370, AT5G14440, AT5G14495, AT5G14540, AT5G14580, AT5G14590, AT5G14680, AT5G14690, AT5G14700, AT5G14720, AT5G14730, AT5G14790, AT5G14840, AT5G14850, AT5G14860, AT5G14890, AT5G14900, AT5G14920, AT5G14940, AT5G14970, AT5G15010, AT5G15050,
AT5G15060, AT5G15120, AT5G15140, AT5G15200, AT5G15300, AT5G15340, AT5G15400, AT5G15500, AT5G15581, AT5G15620, AT5G15640, AT5G15660, AT5G15700, AT5G15740, AT5G15750, AT5G15820, AT5G15870, AT5G15880, AT5G15940, AT5G16010, AT5G16030, AT5G16040, AT5G16090, AT5G16100, AT5G16160,
AT5G16200, AT5G16210, AT5G16220, AT5G16235, AT5G16280, AT5G16300, AT5G16336, AT5G16340, AT5G16350, AT5G16360, AT5G16380, AT5G16410, AT5G16420, AT5G16550, AT5G16700, AT5G16730, AT5G16740, AT5G16860, AT5G16890, AT5G16930, AT5G16940, AT5G16960, AT5G17040, AT5G17070, AT5G17080,
AT5G17100, AT5G17150, AT5G17262, AT5G17280, AT5G17350, AT5G17380, AT5G17440, AT5G17460, AT5G17540, AT5G17570, AT5G17600, AT5G17670, AT5G17700, AT5G17750, AT5G17760, AT5G17780, AT5G17820, AT5G17830, AT5G17930, AT5G17980, AT5G18130, AT5G18140, AT5G18180, AT5G18200, AT5G18210,
AT5G18220, AT5G18350, AT5G18370, AT5G18430, AT5G18450, AT5G18460, AT5G18540, AT5G18550, AT5G18610, AT5G18850, AT5G18970, AT5G18980, AT5G18990, AT5G19025, AT5G19030, AT5G19050, AT5G19060, AT5G19090, AT5G19100, AT5G19110, AT5G19120, AT5G19172, AT5G19250, AT5G19257, AT5G19290,
AT5G19370, AT5G19480, AT5G19540, AT5G19570, AT5G19580, AT5G19630, AT5G19640, AT5G19670, AT5G19700, AT5G19730, AT5G19740, AT5G19750, AT5G19760, AT5G19800, AT5G19810, AT5G19840, AT5G19850, AT5G19860, AT5G19900, AT5G19950, AT5G19960, AT5G20000, AT5G20050, AT5G20110, AT5G20160,
AT5G20200, AT5G20550, AT5G20560, AT5G20600, AT5G20670, AT5G20740, AT5G20790, AT5G20810, AT5G20820, AT5G20860, AT5G20870, AT5G21020, AT5G21050, AT5G21080, AT5G21100, AT5G21105, AT5G21110, AT5G21130, AT5G21280, AT5G21940, AT5G21950, AT5G21960, AT5G21970, AT5G22070, AT5G22080,
AT5G22090, AT5G22100, AT5G22120, AT5G22160, AT5G22180, AT5G22190, AT5G22200, AT5G22310, AT5G22320, AT5G22340, AT5G22390, AT5G22530, AT5G22580, AT5G22620, AT5G22780, AT5G22794, AT5G22840, AT5G22850, AT5G22875, AT5G22970, AT5G23100, AT5G23130, AT5G23155, AT5G23160, AT5G23170,
AT5G23212, AT5G23250, AT5G23280, AT5G23370, AT5G23390, AT5G23430, AT5G23460, AT5G23520, AT5G23575, AT5G23610, AT5G23680, AT5G23750, AT5G23760, AT5G23840, AT5G23850, AT5G23890, AT5G23900, AT5G23920, AT5G23930, AT5G23950, AT5G23955, AT5G24000, AT5G24070, AT5G24080, AT5G24155,
AT5G24165, AT5G24316, AT5G24318, AT5G24340, AT5G24430, AT5G24450, AT5G24460, AT5G24500, AT5G24570, AT5G24580, AT5G24600, AT5G24640, AT5G24650, AT5G24710, AT5G24760, AT5G24820, AT5G25020, AT5G25070, AT5G25080, AT5G25100, AT5G25210, AT5G25265, AT5G25280, AT5G25360, AT5G25400,
AT5G25425, AT5G25470, AT5G25490, AT5G25550, AT5G25590, AT5G25750, AT5G25752, AT5G25757, AT5G25800, AT5G25840, AT5G25930, AT5G25940, AT5G25950, AT5G25960, AT5G26090, AT5G26110, AT5G26180, AT5G26220, AT5G26330, AT5G26600, AT5G26622, AT5G26630, AT5G26680, AT5G26700, AT5G26730,
AT5G26790, AT5G26840, AT5G26850, AT5G26960, AT5G27095, AT5G27220, AT5G27345, AT5G27370, AT5G27400, AT5G27410, AT5G27460, AT5G27470, AT5G27490, AT5G27510, AT5G27690, AT5G27810, AT5G27860, AT5G27900, AT5G27920, AT5G27930, AT5G27980, AT5G27990, AT5G28040, AT5G28237, AT5G28280,
AT5G28295, AT5G28300, AT5G28442, AT5G28469, AT5G28500, AT5G28600, AT5G28635, AT5G28823, AT5G28865, AT5G29058, AT5G29577, AT5G29613, AT5G32450, AT5G32470, AT5G32522, AT5G32563, AT5G32600, AT5G32925, AT5G32975, AT5G33050, AT5G33280, AT5G33382, AT5G33624, AT5G34480, AT5G34500,
AT5G34790, AT5G34829, AT5G34831, AT5G34835, AT5G34930, AT5G35090, AT5G35100, AT5G35160, AT5G35170, AT5G35370, AT5G35570, AT5G35631, AT5G35660, AT5G35698, AT5G35760, AT5G35777, AT5G35870, AT5G35926, AT5G35930, AT5G35935, AT5G35960, AT5G35970, AT5G36100, AT5G36210, AT5G36260,
AT5G36900, AT5G36937, AT5G37130, AT5G37170, AT5G37220, AT5G37250, AT5G37310, AT5G37445, AT5G37470, AT5G37476, AT5G37480, AT5G37550, AT5G37560, AT5G37620, AT5G37790, AT5G37840, AT5G38197, AT5G38212, AT5G38220, AT5G38300, AT5G38310, AT5G38393, AT5G38400, AT5G38460, AT5G38520,
AT5G38540, AT5G38550, AT5G38600, AT5G38610, AT5G38640, AT5G38690, AT5G38710, AT5G38720, AT5G38820, AT5G39000, AT5G39020, AT5G39030, AT5G39090, AT5G39240, AT5G39370, AT5G39380, AT5G39390, AT5G39410, AT5G39533, AT5G39535, AT5G39560, AT5G39570, AT5G39581, AT5G39785, AT5G40040,
AT5G40140, AT5G40150, AT5G40250, AT5G40310, AT5G40316, AT5G40348, AT5G40450, AT5G40460, AT5G40500, AT5G40540, AT5G40620, AT5G40720, AT5G40790, AT5G40800, AT5G40860, AT5G40880, AT5G41071, AT5G41120, AT5G41130, AT5G41140, AT5G41190, AT5G41270, AT5G41290, AT5G41330, AT5G41380,
AT5G41400, AT5G41450, AT5G41460, AT5G41470, AT5G41580, AT5G41590, AT5G41612, AT5G41620, AT5G41670, AT5G41710, AT5G41760, AT5G41800, AT5G41810, AT5G41850, AT5G41860, AT5G41870, AT5G41900, AT5G41920, AT5G41940, AT5G41980, AT5G42050, AT5G42060, AT5G42110, AT5G42120, AT5G42150,
AT5G42200, AT5G42210, AT5G42250, AT5G42320, AT5G42405, AT5G42440, AT5G42470, AT5G42560, AT5G42570, AT5G42635, AT5G42720, AT5G42765, AT5G42825, AT5G42850, AT5G42860, AT5G42930, AT5G42955, AT5G43020, AT5G43040, AT5G43100, AT5G43140, AT5G43150, AT5G43190, AT5G43240, AT5G43400,
AT5G43410, AT5G43420, AT5G43440, AT5G43450, AT5G43530, AT5G43640, AT5G43660, AT5G43670, AT5G43680, AT5G43690, AT5G43822, AT5G43870, AT5G43950, AT5G44040, AT5G44060, AT5G44080, AT5G44170, AT5G44220, AT5G44230, AT5G44260, AT5G44300, AT5G44320, AT5G44330, AT5G44350, AT5G44410,
AT5G44417, AT5G44500, AT5G44540, AT5G44565, AT5G44568, AT5G44570, AT5G44574, AT5G44575, AT5G44680, AT5G44940, AT5G44950, AT5G44960, AT5G45000, AT5G45220, AT5G45275, AT5G45410, AT5G45590, AT5G45630, AT5G45640, AT5G45690, AT5G45700, AT5G45730, AT5G45880, AT5G45920, AT5G46080,
AT5G46120, AT5G46170, AT5G46195, AT5G46260, AT5G46430, AT5G46530, AT5G46600, AT5G46610, AT5G46630, AT5G46640, AT5G46730, AT5G46780, AT5G46870, AT5G46874, AT5G46890, AT5G46900, AT5G47030, AT5G47050, AT5G47090, AT5G47210, AT5G47290, AT5G47420, AT5G47460, AT5G47480, AT5G47540,
AT5G47550, AT5G47570, AT5G47600, AT5G47660, AT5G47830, AT5G47860, AT5G47940, AT5G48020, AT5G48140, AT5G48240, AT5G48270, AT5G48290, AT5G48360, AT5G48430, AT5G48480, AT5G48500, AT5G48530, AT5G48560, AT5G48590, AT5G48780, AT5G48790, AT5G48940, AT5G49040, AT5G49110, AT5G49138,
AT5G49170, AT5G49180, AT5G49215, AT5G49220, AT5G49280, AT5G49320, AT5G49350, AT5G49370, AT5G49440, AT5G49470, AT5G49555, AT5G49560, AT5G49580, AT5G49600, AT5G49640, AT5G49665, AT5G49680, AT5G49700, AT5G49710, AT5G49790, AT5G49840, AT5G49850, AT5G49870, AT5G49920, AT5G49960,
AT5G50000, AT5G50010, AT5G50011, AT5G50012, AT5G50020, AT5G50090, AT5G50150, AT5G50170, AT5G50350, AT5G50360, AT5G50450, AT5G50780, AT5G50830, AT5G50860, AT5G50890, AT5G51030, AT5G51080, AT5G51110, AT5G51150, AT5G51220, AT5G51260, AT5G51300, AT5G51360, AT5G51420, AT5G51440,
AT5G51490, AT5G51500, AT5G51560, AT5G51570, AT5G51590, AT5G51670, AT5G51680, AT5G51770, AT5G51800, AT5G51890, AT5G51900, AT5G51910, AT5G51920, AT5G51930, AT5G52020, AT5G52030, AT5G52050, AT5G52390, AT5G52420, AT5G52430, AT5G52490, AT5G52540, AT5G52660, AT5G52840, AT5G52880,
AT5G52890, AT5G52901, AT5G53030, AT5G53070, AT5G53150, AT5G53220, AT5G53260, AT5G53270, AT5G53440, AT5G53500, AT5G53588, AT5G53590, AT5G53620, AT5G53710, AT5G53750, AT5G53770, AT5G53800, AT5G53850, AT5G53905, AT5G53960, AT5G54100, AT5G54145, AT5G54200, AT5G54206, AT5G54210,
AT5G54240, AT5G54300, AT5G54400, AT5G54520, AT5G54540, AT5G54585, AT5G54630, AT5G54661, AT5G54700, AT5G54720, AT5G54855, AT5G54910, AT5G54990, AT5G55010, AT5G55040, AT5G55045, AT5G55050, AT5G55060, AT5G55070, AT5G55100, AT5G55135, AT5G55180, AT5G55210, AT5G55270, AT5G55330,
AT5G55340, AT5G55350, AT5G55370, AT5G55507, AT5G55570, AT5G55580, AT5G55600, AT5G55610, AT5G55660, AT5G55680, AT5G55780, AT5G55855, AT5G55893, AT5G56020, AT5G56050, AT5G56100, AT5G56140, AT5G56240, AT5G56310, AT5G56369, AT5G56560, AT5G56590, AT5G56730, AT5G56840, AT5G56880,
AT5G56890, AT5G56960, AT5G56990, AT5G57010, AT5G57035, AT5G57070, AT5G57080, AT5G57120, AT5G57123, AT5G57130, AT5G57200, AT5G57210, AT5G57290, AT5G57310, AT5G57340, AT5G57345, AT5G57370, AT5G57391, AT5G57410, AT5G57570, AT5G57710, AT5G57770, AT5G58000, AT5G58020, AT5G58090,
AT5G58210, AT5G58375, AT5G58390, AT5G58400, AT5G58410, AT5G58480, AT5G58490, AT5G58520, AT5G58530, AT5G58540, AT5G58570, AT5G58660, AT5G58680, AT5G58800, AT5G58840, AT5G58900, AT5G58930, AT5G59000, AT5G59020, AT5G59070, AT5G59080, AT5G59100, AT5G59130, AT5G59170, AT5G59210,
AT5G59230, AT5G59250, AT5G59360, AT5G59450, AT5G59662, AT5G59732, AT5G59760, AT5G59770, AT5G59790, AT5G59945, AT5G60000, AT5G60050, AT5G60060, AT5G60070, AT5G60080, AT5G60190, AT5G60250, AT5G60260, AT5G60460, AT5G60470, AT5G60520, AT5G60560, AT5G60580, AT5G60590, AT5G60610,
AT5G60615, AT5G60680, AT5G60700, AT5G60710, AT5G60800, AT5G60820, AT5G60840, AT5G60966, AT5G60990, AT5G61050, AT5G61140, AT5G61170, AT5G61180, AT5G61200, AT5G61290, AT5G61330, AT5G61350, AT5G61390, AT5G61412, AT5G61490, AT5G61495, AT5G61510, AT5G61520, AT5G61530, AT5G61550,
AT5G61560, AT5G61610, AT5G61620, AT5G61710, AT5G61720, AT5G61800, AT5G61865, AT5G61880, AT5G61990, AT5G62065, AT5G62080, AT5G62130, AT5G62210, AT5G62280, AT5G62330, AT5G62340, AT5G62350, AT5G62370, AT5G62560, AT5G62580, AT5G62623, AT5G62650, AT5G62720, AT5G62730, AT5G62760,
AT5G62770, AT5G62780, AT5G62820, AT5G62840, AT5G62865, AT5G62890, AT5G62900, AT5G62910, AT5G62930, AT5G62960, AT5G63010, AT5G63100, AT5G63120, AT5G63130, AT5G63170, AT5G63180, AT5G63190, AT5G63200, AT5G63260, AT5G63350, AT5G63370, AT5G63380, AT5G63390, AT5G63410, AT5G63440,
AT5G63520, AT5G63630, AT5G63690, AT5G63820, AT5G63930, AT5G63990, AT5G64090, AT5G64110, AT5G64160, AT5G64230, AT5G64250, AT5G64320, AT5G64380, AT5G64420, AT5G64430, AT5G64450, AT5G64480, AT5G64541, AT5G64572, AT5G64640, AT5G64685, AT5G64710, AT5G64730, AT5G64735, AT5G64790,
AT5G64950, AT5G65100, AT5G65170, AT5G65180, AT5G65207, AT5G65220, AT5G65240, AT5G65290, AT5G65300, AT5G65305, AT5G65320, AT5G65340, AT5G65370, AT5G65440, AT5G65470, AT5G65480, AT5G65520, AT5G65530, AT5G65560, AT5G65570, AT5G65590, AT5G65615, AT5G65620, AT5G65650, AT5G65660,
AT5G65740, AT5G65760, AT5G65850, AT5G65860, AT5G65880, AT5G65900, AT5G65920, AT5G65925, AT5G65990, AT5G66010, AT5G66053, AT5G66120, AT5G66220, AT5G66240, AT5G66310, AT5G66330, AT5G66420, AT5G66440, AT5G66470, AT5G66540, AT5G66558, AT5G66560, AT5G66580, AT5G66590, AT5G66660,
AT5G66720, AT5G66755, AT5G66770, AT5G66780, AT5G66790, AT5G66810, AT5G66815, AT5G66816, AT5G66840, AT5G66860, AT5G66940, AT5G67000, AT5G67010, AT5G67020, AT5G67130, AT5G67170, AT5G67200, AT5G67220, AT5G67290, AT5G67340, AT5G67350, AT5G67385, AT5G67411, AT5G67430, AT5G67455,
AT5G67510, AT5G67550, AT5G67640, AT5MAT, ATA1, ATAF1, ATARCA, AtATG18a, ATB' ALPHA, ATB' GAMMA, ATBET12, ATBETAFRUCT4, ATC, AtCaN2, AtCDC48B, ATCHR12, ATCHX7, ATCHX8, ATCSA-1, ATCSLA09, ATCSLC08, ATCTH, ATE1, ATECP31, ATG18C,
ATG18G, ATG6, ATG8C, ATG8E, ATG8G, ATG8H, ATGLR1.2, ATGP4, ATGSTF13, ATH9, ATHAL3B, ATHB13, AtHB23, ATHM2, ATHM3, ATHXK4, AtIPCS3, ATK2, AtkdsA1, ATL2, ATL4, ATL43, ATL5, ATL6, ATL63,
ATL8, ATL9, ATLP-1, ATM, ATMDAR2, ATML1, ATMPK8, ATMRK1, ATMS1, ATNTT2, ATOEP16-4, ATP-PRT1, ATPC2, ATPD, ATPMEPCRB, ATPMEPCRC, ATPMEPCRD, ATPXG2, ATRBP45C, ATRER1C1, AtRZ-1c, ATS1, ATS3, AtS40-3, ATSAC1,
AtSPO22, ATTPPA, ATTRX4, ATU2AF35A, ATX1, ATXR2, ATZW10, AUD1, AUF1, AUF2, AUG1, AUG5, AUR2, AUX1, AVA-P1, AVA-P2, AVP1, AXR3, AXS1, AXS2, AZG1, B160, B73, BAC2, BAG1,
BAG2, BAG3, BAG5, BAM1, BAM4, BAM5, BAM7, BAP2, BAS, BAS1, BAT1, BBX12, BBX13, BBX14, BBX15, BBX16, BBX17, BBX18, BBX19, BBX21, BBX26, BBX28, BBX30, BBX31, BCA4,
BCA5, BCAT3, BCAT4, BCB, BCP1, BDG1, BEE1, BEE2, BEH1, BEH3, BEH4, BEL1, BEL10, BEN1, BET9, BETA-OHASE 1, BETA-TIP, BETA-VPE, BG1, BG3, BGAL1, BGAL10, BGAL14, BGAL16, BGAL2,
BGAL3, BGAL5, BGAL8, BGAL9, BGLU16, BGLU25, BGLU28, BGLU29, BGLU3, BGLU33, BGLU43, BGLU45, BGLU47, BGLU6, BG_PPAP, bHLH093, BHLH100, BHLH32, bHLH38, BIG, BIL4, BIO1, BIP2, BKI1, BLH2,
BLH3, BLH4, BLH5, BLH8, BLI, BLOS1, BME3, BMY2, BMY3, BOA, BON2, BOP2, BOR5, BPA1, BPC5, BPEp, BPM1, BPM4, BRD4, BRG1, BRG2, BRH1, BRI1, BRIZ1, BRL2,
BRU6, BRX, BRXL1, BRXL4, BSH, BSK1, BSK10, BSK11, BSK2, BSK3, BSK6, BSK7, BSK9, BSL2, BSL3, BSU1, BT1, BT2, BT3, BTF3, BTI3, BTS, BUB3.1, BUBR1, BUD2,
BXL1, BXL2, BXL3, bZIP2, BZIP25, BZIP28, BZIP34, bZIP44, bZIP5, bZIP52, BZIP60, BZIP61, bZIP7, BZO1, BZO2H1, BZO2H3, BZR1, C/VIF1, C/VIF2, C4H, CAD6, CAF1a, CAF1b, CAF2, CAK1AT,
CAK4, CAM4, CAM5, CAMBP25, CAMS1, CAND1, Cand6, Cand7, CAO, CAP1, CARAB-AK-LYS, CARB, CAS1, CASP1, CASP2, CAT3, CAT5, CAT6, CAT7, CAT9, CAX1, CAX11, CAX7, CB5-A, CB5-C,
CB5-E, CBF1, CBF2, CBF4, CBL10, CBL3, CBSX5, CCB3, CCC1, CCD7, CCD8, CcdA, CCP2, CCP3, CCR1, CCR3, CCR4, CCT1, CDA1, cdc2cAt, CDC48B, CDC48C, CDC6, CDEF1, CDI,
CDKD1;3, CDPK1, CDPK6, CDPK9, CDR1, CDSP32, CDT1, CDT1A, CEG, CEJ1, CEL3, CEL5, CEN2, CEP3, CER1, CER2, CER3, CER7, CER9, CESA1, CESA2, CESA4, CESA5, CESA6, CEV1,
CFM2, CGR3, CHAL, CHAT, CHB3, CHC1, CHI, ChiC, CHIP, ChlAKR, CHLM, CHR1, CHR11, chr31, CHR8, CHX16, CHX18, CHX20, CHX21, CHX24, CHX25, CHX26, chx28, CHX4, CHX6A,
CIA2, CIB1, CIB5, CID11, CID12, CID9, CIL, CINV1, CINV2, CIP7, CIP8, CIPK1, CIPK12, CIPK15, CIPK16, CIPK18, CIPK22, CIPK25, CIPK4, CIPK5, CIPK7, CIPK9, CK1, CKA2, CKB1,
ckl12, ckl4, CKS, CKX2, CKX3, CKX4, CKX7, CLA1, CLC-D, CLC-E, CLC-F, CLC2, CLE12, CLE13, CLE14, CLE16, CLE17, CLE20, CLE41, CLE42, CLE43, CLE45, CLE5, CLE8, CLH1,
CLH2, CLL2, CLPB3, CLPC1, CLPS3, CLPS5, CLT1, CLT2, CLT3, CLUB, CLV1, CLV3, CM3, CML37, CML41, CMPG1, CMPG2, CNGC10, CNGC15, CNGC16, CNGC18, CNGC4, CNGC5, CNGC8, CNGC9,
CNI1, CNX2, CNX5, COAD, COB, COBL10, COBL11, COBL5, COBL7, COBL8, COG0212, COI1, COL3, COL4, COL5, COPT1, COPT3, COPT5, COR15A, COR15B, COR314-TM2, COR413-PM1, COR47, CORI3, COS1,
COV1, COX10, COX17, CP1, CP31B, CP33, CPC, CPD, cpHsc70-1, CPK13, CPK15, CPK16, CPK32, CPK4, CPK5, CPK6, CPK9, CPL3, CPN20, Cpn60alpha2, Cpn60beta3, CPNIFS, CPR1, CPSF30, CPSF73-II

Transcription factor: AT1G71450
